CD95 death-inducing signaling complex
Xenopus tropicalis, Gene Ontology annotations

A protein complex formed upon binding of Fas/CD95/APO-1 to its ligand. The complex includes FADD/Mort1, procaspase-8/10 and c-FLIP in addition to the ligand-bound receptor.

Identifier: GO:0031265
Synonyms: CD95 death-inducing signalling complex; CD95 DISC; Fas death-inducing signaling complex
Parent terms: is a death-inducing signaling complex
Aspect: cellular component
Evidence codes: IBA biological aspect of ancestor

Genes annotated directly (2):
- fas (Fas cell surface death receptor): part of, IBA
- tnfrsf10b (tumor necrosis factor receptor superfamily member 10b): part of, IBA
